Organism: Homo sapiens
Source: Enrichr library GeneSigDB
Set type: gene signatures transcribed from tables of published papers
Resource: https://pubmed.ncbi.nlm.nih.gov/22110038/

Genes (16):
- AC008738.1
- CTNNA1 (catenin alpha 1)
- DLC1 (DLC1 Rho GTPase activating protein)
- HSPB1 (heat shock protein family B (small) member 1)
- LRRC28 (leucine rich repeat containing 28)
- MARVELD1 (MARVEL domain containing 1)
- NDFIP1 (Nedd4 family interacting protein 1)
- RAB13 (RAB13, member RAS oncogene family)
- RAB34 (RAB34, member RAS oncogene family)
- RP11-790I12.2
- SFXN3 (sideroflexin 3)
- SHD (Src homology 2 domain containing transforming protein D)
- SUCLG2 (succinate-CoA ligase GDP-forming subunit beta)
- SVOPL (SVOP like)
- TNS3 (tensin 3)
- UMODL1 (uromodulin like 1)

Set: 19171880-TableS2
Study: PMID:19171880
